Organism: Homo sapiens
Source: Harmonizome
Protein-protein interactions from low-throughput or high-throughput studies aggregated by Pathway Commons from the following databases: Reactome, NCI Pathways, PhosphoSite, HumanCyc, HPRD, PANTHER, DIP, BioGRID, IntAct, BIND, Transfac, MiRTarBase, Drugbank, Recon X, Comparative Toxicogenomics Database, and KEGG

APP (ZNF684; zinc finger protein 684.  (NCBI Entrez Gene Database, 127396))
CCND1, CDK4, SKP2, UBC (IFI27; interferon, alpha-inducible protein 27.  (NCBI Entrez Gene Database, 3429))
UBC (SLC19A1; solute carrier family 19 (folate transporter), member 1. The membrane protein encoded by this gene is a transporter of folate and is involved in the regulation of intracellular concentrations of folate. Three transcript variants encoding different isoforms have been found for this gene.[provided by RefSeq, Mar 2011] (NCBI Entrez Gene Database, 6573))
NUDCD3 (KLHDC7B; kelch domain containing 7B.  (NCBI Entrez Gene Database, 113730))
COPS5, CUL3, DNTT, EEF1A1, RBX1, UBC (ABTB2; ankyrin repeat and BTB (POZ) domain containing 2.  (NCBI Entrez Gene Database, 25841))
APP, CD2, DNAJA1, HERPUD1, PARP2 (CD58; CD58 molecule. This gene encodes a member of the immunoglobulin superfamily. The encoded protein is a ligand of the T lymphocyte CD2 protein, and functions in adhesion and activation of T lymphocytes. The protein is localized to the plasma membrane. Alternatively spliced transcript variants have been described. [provided by RefSeq, Jan 2009] (NCBI Entrez Gene Database, 965))
ELAVL1, SUMO2, UBC (ALDH1A3; aldehyde dehydrogenase 1 family, member A3. This gene encodes an aldehyde dehydrogenase enzyme that uses retinal as a substrate. Mutations in this gene have been associated with microphthalmia, isolated 8, and expression changes have also been detected in tumor cells. Alternative splicing results in multiple transcript variants. [provided by RefSeq, Jun 2014] (NCBI Entrez Gene Database, 220))
CYP17A1, UBC, VHL (CDO1; cysteine dioxygenase type 1.  (NCBI Entrez Gene Database, 1036))
CREB3, UBC (CYB561; cytochrome b561.  (NCBI Entrez Gene Database, 1534))
DYRK2, NRF1, SRPK1, SRPK2, SUMO1 (DAW1; dynein assembly factor with WDR repeat domains 1.  (NCBI Entrez Gene Database, 164781))
UBC (MYEOV; myeloma overexpressed.  (NCBI Entrez Gene Database, 26579))
HSP90AA1, HSP90AB1, ORC5, STAT5B (DMRTA1; DMRT-like family A1.  (NCBI Entrez Gene Database, 63951))
AKT1, NCF1, NCF2, RAB27A, RAB27B, RAB8A (SYTL1; synaptotagmin-like 1.  (NCBI Entrez Gene Database, 84958))
GZMA (HDC; histidine decarboxylase. This gene encodes a member of the group II decarboxylase family and forms a homodimer that converts L-histidine to histamine in a pyridoxal phosphate dependent manner. Histamine regulates several physiologic processes, including neurotransmission, gastric acid secretion,inflamation, and smooth muscle tone.[provided by RefSeq, Aug 2010] (NCBI Entrez Gene Database, 3067))
MAX, MYC, TAF1, UBC (ZNF85; zinc finger protein 85.  (NCBI Entrez Gene Database, 7639))
NR2F1, RARB, RARG, RORB, TRAF1, TUBB (MAP6; microtubule-associated protein 6. This gene encodes a microtubule-associated protein. The encoded protein is a calmodulin-binding and calmodulin-regulated protein that is involved in microtubule stabilization. Two transcript variants encoding distinct isoforms have been identified for this gene. [provided by RefSeq, Jul 2008] (NCBI Entrez Gene Database, 4135))
COPS5, ISL1, LHX3, UBC (ISL2; ISL LIM homeobox 2.  (NCBI Entrez Gene Database, 64843))
CFTR, ELAVL1 (NRIP3; nuclear receptor interacting protein 3.  (NCBI Entrez Gene Database, 56675))
CSNK2A1, GABRR1, MAP1B, PRKCA, SQSTM1 (GABRR2; gamma-aminobutyric acid (GABA) A receptor, rho 2. GABA is the major inhibitory neurotransmitter in the mammalian brain where it acts at GABA receptors, which are ligand-gated chloride channels. The protein encoded by this gene is a member of the rho subunit family and is a component of the GABA receptor complex. [provided by RefSeq, Jul 2008] (NCBI Entrez Gene Database, 2570))
HRAS, RALA, RALB, RAP1A (RGL4; ral guanine nucleotide dissociation stimulator-like 4.  (NCBI Entrez Gene Database, 266747))
BSCL2 (SMIM3; small integral membrane protein 3.  (NCBI Entrez Gene Database, 85027))
ADAM15, FASLG, PAK2, SNX8, SNX9, WAS (SNX33; sorting nexin 33.  (NCBI Entrez Gene Database, 257364))
ELAVL1, UBC (PAQR7; progestin and adipoQ receptor family member VII.  (NCBI Entrez Gene Database, 164091))
ELAVL1 (SLC38A6; solute carrier family 38, member 6.  (NCBI Entrez Gene Database, 145389))
NRF1 (ZNF524; zinc finger protein 524.  (NCBI Entrez Gene Database, 147807))
ELAVL1, LRP6 (MESDC1; mesoderm development candidate 1.  (NCBI Entrez Gene Database, 59274))
UBC (BTNL2; butyrophilin-like 2.  (NCBI Entrez Gene Database, 56244))
CHRNA2, CHRNA3, CHRNA4, CHRNA5, UBQLN1 (CHRNB4; cholinergic receptor, nicotinic, beta 4 (neuronal).  (NCBI Entrez Gene Database, 1143))
TFF1 (BTNL8; butyrophilin-like 8.  (NCBI Entrez Gene Database, 79908))
APP, PASK, UBC (ZNF574; zinc finger protein 574.  (NCBI Entrez Gene Database, 64763))

Collection: Pathway Commons Protein-Protein Interactions
